Disease: hemochromatosis type 2A
Species: Caenorhabditis elegans
Database: Alliance of Genome Resources disease annotations
Description: A hemochromatosis type 2 that has material basis in homozygous or compound heterozygous mutation in the HJV gene on chromosome 1q21.
Identifier: DOID:0111027
Synonyms: HFE2A; HJV-related condition
Parent terms: is a hemochromatosis type 2
Evidence codes: IEA electronic annotation

Associated genes (1):
- drag-1 (Repulsive guidance molecule B homolog drag-1): implicated via orthology, IEA based on HJV (Hsa), Hjv (Mmu)
